Organism: Homo sapiens
Source: Harmonizome dataset DisGeNET Gene-Phenotype Associations
Set type: phenotype
Association: gene-phenotype associations curated from genetic association studies
Measurement: genetic association by data aggregation from genome-wide association and other genetic association studies

Genes (19):
- B2M (beta-2-microglobulin)
- B3GALT6 (beta-1,3-galactosyltransferase 6)
- COL11A1 (collagen type XI alpha 1 chain)
- EXT1 (exostosin glycosyltransferase 1)
- EXT2 (exostosin glycosyltransferase 2)
- FLNA (filamin A)
- FLNB (filamin B)
- GDF5 (growth differentiation factor 5)
- GLI3 (GLI family zinc finger 3)
- HOXA11 (homeobox A11)
- MMP13 (matrix metallopeptidase 13)
- NPR2 (natriuretic peptide receptor 2)
- P3H1 (prolyl 3-hydroxylase 1)
- PCNT (pericentrin)
- PLOD2 (procollagen-lysine,2-oxoglutarate 5-dioxygenase 2)
- SHOX (SHOX homeobox)
- TMEM67 (transmembrane protein 67)
- UCN2 (urocortin 2)
- WNT7A (Wnt family member 7A)

Gene set: Radial Bowing
A bending or abnormal curvature of the radius. (Human Phenotype Ontology, HP_0002986)
Link: https://www.disgenet.org/browser/0/1/0/C1859399
